subregion CL of AMMC zone C
Drosophila melanogaster, Alliance of Genome Resources curated wild-type expression

Lateral bifurcation of AMMC zone C. It is rich with the presynapses of Johnston organ neurons.

Identifier: FBbt:00047903
Synonyms: antennal mechanosensory and motor center subarea CL; bundle C lateral; Johnston organ neuron bundle CL; JON bundle CL; JON-CL bundle; primary auditory center subarea CL
Parent terms: is a synaptic neuropil subdomain; part of antennal mechanosensory and motor center zone C

Genes expressed here (1):
- Ugt36D1 (UDP-glycosyltransferase family 36 member D1): (adult stage, in situ reporter)
